Organism: Homo sapiens
Source: Enrichr library Rare Diseases GeneRIF ARCHS4 Predictions
Set type: genes associated with a disease
Resource: https://www.ncbi.nlm.nih.gov/gene/about-generif

Genes (200):
ACOT11, ADAMTSL3, ADGB, AGBL2, AGO3, AK7, AP002962.1, AP4S1, ARMC3, ASB3, ASPA, ASTN2, ATP9B, C1orf87, C2orf81, C2orf92, C4orf36, CA5A, CAPSL, CC2D2A, CCDC122, CCDC125, CCDC146, CCDC150, CCDC169,
CCDC190, CCDC30, CCDC40, CDHR3, CDHR4, CEP126, CETN2, CFAP157, CFAP206, CFAP221, CFAP263, CFAP43, CFAP45, CFAP52, CFAP54, CFAP57, CFAP65, CFAP69, CFAP70, CFAP74, CFAP91, CFAP92, CHST6, CIBAR2, CIMAP3,
CIMIP1, CLN5, CLXN, CYB5R5, CYSLTR1, DCDC1, DMAC2L, DNAAF1, DNAH10, DNAH12, DNAH2, DNAH3, DNAH6, DNAH7, DNAH9, DNAI1, DNAL1, DNALI1, DRC1, DRC3, DRC7, DRC8, DZANK1, ECT2L, EFCAB12,
EFCAB6, EFHB, EFHC1, EPB41L4A, EPPIN, FAM216B, FAM221A, FAM227A, FAM228B, FAM241A, FAM47E, FAM81B, FANK1, FBXO15, FHAD1, FOXL2NB, FRK, FYB2, GABPB2, GOLGA2P5, GSTO2, HCAR1, HELB, HOATZ, HTN1,
HYDIN, IFT22, IFT38, INO80C, INTU, KCNE4, KCNV1, KIAA1328, KIAA2012, LDHAL6CP, LDLRAD1, LHFPL5, LRRC46, LRRC74B, LRTOMT, MCF2L2, MDH1B, MIPOL1, MORN3, MPV17L, MYCBPAP, NEK10, NOPCHAP1, NPFFR1, NPHP1,
NWD1, NXNL2, ODAD1, ODF2L, OLA1P3, OPRD1, PAAF1, PACRGL, PCDHA4, PCDHGA8, PDE6A, PKD1L2, POU5F2, PPIL6, RP11-153M7.3, RP11-307A17.2, RP11-455G16.1, RP11-467J12.4, RP5-1000K24.2, RPAP2, RPS6KA5, RSPH1, RSPH10B, RSPH4A, SAG,
SANBR, SAXO2, SHISA9, SLC35E3, SNTN, SPA17, SPAG6, SPATA17, SPATA6L, SPEF2, STK33, STMND1, TCF23, TCTN1, TCTN2, TEKT1, TEX9, TIGD1, TIPE1, TMEM212, TMEM213, TMEM232, TMEM67, TOGARAM2, TPPP3,
TRIM73, TSLIG3C, TSPAN19, TTLL9, TUBA4B, UBXN10, VWA3B, WDPCP, WDR93, WTIP, XPNPEP3, XRCC2, YWHAQP5, ZBBX, ZBTB8B, ZC3H11D, ZDHHC15, ZMYND10, ZNF26, ZNF37A, ZNF382, ZNF471, ZNF713, ZNF793, ZNF891

Set: Orofaciodigital syndromes
